# JUN

Organism: Homo sapiens
Source: miEAA, miRTarBase mature

microRNAs (37):
hsa-miR-633, hsa-miR-374c-5p, hsa-miR-6785-5p, hsa-miR-4480, hsa-miR-4728-5p, hsa-miR-342-3p, hsa-miR-15a-5p, hsa-miR-101-3p, hsa-miR-2681-5p, hsa-miR-3691-3p, hsa-miR-1470, hsa-miR-4804-3p, hsa-miR-29c-3p, hsa-miR-3178, hsa-miR-200c-3p, hsa-miR-149-3p, hsa-miR-155-5p, hsa-miR-4328, hsa-miR-200b-3p, hsa-miR-4739, hsa-miR-30a-5p, hsa-miR-203a-3p, hsa-miR-149-5p, hsa-miR-4756-5p, hsa-miR-4724-5p,
hsa-miR-16-5p, hsa-miR-4720-3p, hsa-miR-1321, hsa-miR-6883-5p, hsa-miR-216b-5p, hsa-miR-8084, hsa-miR-93-5p, hsa-miR-4783-5p, hsa-miR-429, hsa-miR-26b-5p, hsa-miR-655-3p, hsa-miR-139-5p
